PMC2857179__F1
Homo sapiens, Harmonizome dataset PFOCR Pathway Figure Associations 2023

Mechanisms and pathways targeted by mutations in MPN (Pathway Figure Optical Character Recognition, )

Study: PMC2857179
Link: https://pfocr.wikipathways.org/figures/PMC2857179__F1.html
Set type: pathway

Genes (9):
- CBL (Cbl proto-oncogene)
- MPL (MPL proto-oncogene, thrombopoietin receptor)
- EPO (erythropoietin)
- TET2 (tet methylcytosine dioxygenase 2)
- EPOR (erythropoietin receptor)
- TPO (thyroid peroxidase)
- JAK2 (Janus kinase 2)
- NF1 (neurofibromin 1)
- GRB2 (growth factor receptor bound protein 2)
